ERK1 ERK2 pathway
Rattus norvegicus, Reactome, Enrichment Map gene sets

Identifier: 10184175
Note: members projected from human orthologs

Genes (263):
Psmd7, Itga2b, Cul3, Pea15, Spta1, Dlg3, Pdgfra, Kbtbd7, Psmc6, Prkg2, Rbx1, Fga, Brap, Psmb4, Nf1, Sptbn4, Fgfr4, Ereg, Rasa2, Hras, Rasgrp1, Fgfr2, Psma7, Psmb7, Il6,
Kitlg, Sptb, Ranbp9, Lat, Ppp2r5a, Lypla1, Rasa4, Spred3, Klb, Hbegf, Dlg4, Psmd2, Frs3, Fgf5, Actn2, Fgf18, Jak1, Nrg2, Psma2, Irs1, Camk2b, Il2rb, Pspn, Pdgfb, ENSRNOG00000064803,
Pebp1, Dusp4, Fgf1, Dlg2, Ralgds, Egf, Met, Sptan1, Psmc2, Rasgef1a, Camk2g, Ywhab, Spred1, Il3, Mapk3, Calm3, Tgfa, Ncam1, Psma6, Fgg, Sos1, Fgb, Zdhhc9, Src, Fn1,
Ppp2r5d, Frs2, Pik3cb, Adrm1, Il6st, Fgf20, Shoc2, Rapgef2, Ksr2, Fgf3, Ppp1cb, Fgf9, Fgfr3, Dlg1, Grb2, Ppp2r1b, Fntb, Erbb3, Gfra3, Artn, Phb1, Wdr83, Ptpra, Pik3r1, Kl,
Apbb1ip, Camk2a, Ppp2r5b, Kit, Rasgrp4, Tek, Ptk2, Rasgrf2, Psmd8, Psma1, Psmd11, Ptpn3, Kras, Rasal1, Fgf22, Itgb3, Tln1, Nras, Rap1a, Fgfr1, Rasgrf1, Rasal2, Ubbl1, Ppp5c, Rap1b,
Dusp8, Syngap1, Jak2, Angpt1, Rgl2, Irs2, Gfra1, Rce1, Pde6d, Csk, Map3k11, Ppp2ca, Fgf19, Cdk1, Ubc, Arrb1, Bcl2l1, Icmt, Usp17l8, Nefl, Fgf16, Psma4, Camk2d, Csf2, Ppp2r5c,
ENSRNOG00000066475, Psmd13, Egfr, Mapk1, Psma5, Ppp2r5e, Gfra4, Fyn, Sptbn5, Abhd17c, Nrtn, Il5, Rasal3, Psmd12, Fnta, Psmc5, Dusp16, Ubb, Dusp1, Psmd3, Psmc4, Dusp6, Ret, Psmd1, Dusp2,
Pdgfa, Erbb4, Arl2, Dusp9, Cnksr2, Gfra2, Araf, Sptbn1, Fgf2, Psmc1, Dab2ip, Rasgrp3, Shc2, Dusp7, Fgf10, Golga7, Fgf6, Psmb6l1, Hgf, Dusp10, Sptbn2, Vcl, Gdnf, Dusp5, Il6r,
Ptpn11, Psmc3, Psmb6, Ptpn7, Fgf17, Psma3, Arrb2, Psmb3, Jak3, Mras, Grin1, Ppp2r1a, Nrg3, Grin2b, Il2ra, Mapk12, Abhd17b, Il17rd, Map2k2, Grin2d, Fgf8, Mark3, Fgf23, Pik3ca, Psmb5,
Rasa3, Rasa1, Shc3, Flt3, Raf1, Rgl1, Shc1, Psmd6, Spred2, Prkcq, Psmd14, Braf, Pdgfrb, Psmb2, Abhd17a, Fgf4, Cnksr1, Fgf7, Ppp2cb, LOC147996909, Btc, Paqr3, Ppp1cc, Erbb2, Ksr1,
Map2k1, Lrrc7, Areg, Pik3r2, Usp17l, Lamtor3, Il3ra, Psmb1, Iqgap1, Tyk2, Rps27a, Il2, Csf2rb
